# HOXD13 (homeobox D13)

Organism: Homo sapiens
Source: TFLink, small- and large-scale evidence

Targets (1):
- FHL1 (four and a half LIM domains 1)
